Organism: Homo sapiens
Source: Probes & Drugs

Targets (4):
- ALDH1A1 (aldehyde dehydrogenase 1 family member A1): biochemical pActivity 5.5
- AMPC: biochemical pActivity 5.6
- ATM (ATM serine/threonine kinase): biochemical pActivity 4.4
- TGR: biochemical pActivity 5.7

Compound: PD232643
